Term: Kindler syndrome
Species: Homo sapiens
Database: DISEASES (Jensen lab), knowledge channel; confidence from 1 to 5
Description: A skin disease characterized by congenital blistering, skin atrophy, photosensitivity, skin fragility, and scaling.
Identifier: DOID:0060472
Synonyms: Bullous acrokeratotic poikiloderma of kindler and weary; Congenital bullous poikiloderma; FERMT1-RELATED CONDITION; FERMT1-RELATED DISORDERS; hereditary acrokeratotic poikiloderma of Kindler-Weary; Kindler's syndrome
Parent terms: is a epidermolysis bullosa; is a photosensitivity disease; is a periodontal disease; is a Blister

Genes annotated directly (1):
- FERMT1 (FERM domain containing kindlin 1): confidence 5, MedlinePlus
